# GIMAP6

Organism: Homo sapiens
Source: miEAA, miRTarBase mature

microRNAs (7):
hsa-miR-4269 hsa-miR-6715b-5p hsa-miR-4691-3p hsa-miR-6512-3p hsa-miR-5003-5p hsa-miR-6720-5p hsa-miR-6849-3p
